mucopolysaccharidosis II
Xenopus laevis, Alliance of Genome Resources disease annotations

A mucopolysaccharidosis characterized by a deficiency of the lysosomal enzyme iduronate sulfatase.

Identifier: DOID:12799
Synonyms: deficiency of iduronate-2-sulphatase; Hunter's syndrome; Hunter syndrome; Hunter syndrome, gargoylism; I2S Deficiency; IDS deficiency
Parent terms: is a mucopolysaccharidosis; is a X-Linked Intellectual Developmental Disorders
Evidence codes: IEA electronic annotation

Associated genes (1):
- ids.L (iduronate 2-sulfatase L homeolog): implicated via orthology, IEA based on IDS (Hsa)
